Transcription factor: NR4A3 (nuclear receptor subfamily 4 group A member 3)
Species: Homo sapiens
Database: ChEA3 tissue library, innate immunity
Content: genes co-expressed with the factor in samples of this tissue

Co-expressed genes (300):
ETV3, CASZ1, LAMP3, BIRC3, TTYH2, CD83, SLCO5A1, NUB1, ZDHHC18, EDEM1, ANKRD33B, ARAP2, ID2, LY75, FSCN1, CCL22, YPEL5, GPR157, CFLAR, WHAMM, L3MBTL4, TOMM34, IER5, CLIC2, TBC1D13,
RAB8B, RFTN1, DEPP1, KLF5, CASP7, REL, RHOF, MAP3K14, PRRG4, CSRNP1, NET1, PPP1R15B, NONOP2, MYLIP, STK4, TRAF1, CD86, LYPD3, MMP25, FNBP1, SPRED2, ANO9, BCL2L1, RP3-339A18.3, CYTH1,
IL17REL, MAP3K13, SIAH2, DAPP1, SEMA7A, HSH2D, DENND1B, SINHCAF, NIBAN1, ZBTB38, BATF3, SCN11A, WDR86, LONRF1, TGFA, CD274, MST1R, KDM2B, GADD45A, PPP1R16B, GTPBP1, MYO1G, STAT5A, JOSD1, TXN,
TMPRSS13, NFIL3, MAP3K6, CCR12P, BIRC2, TIAM1, TRAFD1, GUCA2B, TMCC2, CNOT10, BMAL2, ATXN7, TDRD7, CD207, POGLUT1, PRPF38AP2, KCNN1, CCL17, TAMALIN, MAPK11, CGN, PLAGL1, TBC1D4, KIF2A, CRLF2,
EOLA2, LORICRIN, GLS, SAMSN1, ANTXR2, KIAA1671, EHHADH, NFKB1, EDARADD, PPP1R14A, ITPRIPL2, SINHCAFP1, TP53BP2, GPR160, H6PD, C3orf18, KB-1125A3.13, CYP21A2, SOCS2, ZC3H7B, HPRT1, CD40, ABTB2, RP11-757O6.6, RUNX3,
ADAM19, GADD45B, SPINT2, GOLGA8K, ANXA6, IGSF8, PTGER4, ZBED10P, LAD1, ZER1, TRIM26, IL1R1, CYLD, CD80, AP000351.13, NAA25, DHX58, PHLDB3, CYP4Z1, TNFAIP3, CHST7, CYTIP, JUNB, GPR183, TBC1D22B,
PMAIP1, TRADD, HYAL3, CDK2, PVR, DUSP4, ZNF496, C17orf58, PNRC1, UBE2Z, AC010733.5, ABCA5, NDE1, CYRIA, PPTC7, ZNF620, N4BP2L1, DENND4A, SNX18P26, BTG1, ZBTB46, GPR132, LRRC32, EHF, IL12B,
IL10RA, RELB, AUH, ZNFX1, MTHFD2, PLA1A, CBR3, TRIP10, JADE2, AGFG2, BCL2L11, GPR171, UBE2F, TMEM123, DUSP22, MOCOS, NDEL1, MAP3K8, SOCS1, HELZ2, RUBCN, FOXO1, SNAI1, GOLGA8H, STAT5B,
KB-1125A3.14, INHBA, OSER1, TMEM131, STK24, CDKN1A, ARL5B, ARHGAP10, CISH, REPIN1, FOSL2, ELF4, CCDC88B, TBC1D10A, JAK2, EPSTI1, TFG, LDAF1, RGS1, FOXD4L1, GP1BA, DPP9, ACOT9, DCAF6, PIM3,
GNA13, SLC25A25, RNF19B, OTUD4P1, DIPK1A, ALG2, RIPK2, ZFP36, ST8SIA4, CSF2RA, BHLHE40, RAB30, RP11-5P18.10, NRP2, LINC03040, RNF31, MAFF, EZH2, MCOLN2, IMPDH1P10, TMEM139, PARP10, RELA, SMURF1, IZUMO4,
CBLN3, MUC1, STX11, JADE3, TMEM268, DUSP5, CGAS, HOMER2, RASGRP3, TRABD2A, AC234582.2, SLC37A1, CAMK1G, ENO1P1, TIFAB, LRSAM1, PML, EOLA1, ARID5A, TIPARP, BAZ2A, RHOT1P1, NR4A1, CDYL2, BAZ1A,
RAP2C, PDE4B, IL4I1, IL4R, HMGN3, CMTR1, TENT4A, MREG, TMEM39A, PALLD, USP35, OAS3, SPTBN5, TMCC3, RP11-152F13.10, CCR7, AEBP2, CHRFAM7A, PARP12, PTGIR, IFIH1, CCDC71L, NUDT19P3, HERC6, TMEM41A
